TGFBR2
Homo sapiens, Harmonizome dataset Pathway Commons Protein-Protein Interactions

transforming growth factor, beta receptor II (70/80kDa). This gene encodes a member of the Ser/Thr protein kinase family and the TGFB receptor subfamily. The encoded protein is a transmembrane protein that has a protein kinase domain, forms a heterodimeric complex with another receptor protein, and binds TGF-beta. This receptor/ligand complex phosphorylates proteins, which then enter the nucleus and regulate the transcription of a subset of genes related to cell proliferation. Mutations in this gene have been associated with Marfan Syndrome, Loeys-Deitz Aortic Aneurysm Syndrome, and the development of various types of tumors. Alternatively spliced transcript variants encoding different isoforms have been characterized. [provided by RefSeq, Jul 2008] (NCBI Entrez Gene Database, 7048)

Link: http://www.ncbi.nlm.nih.gov/gene/7048
Set type: interacting protein
Association: protein-protein associations from low-throughput or high-throughput protein-protein interaction data
Measurement: association by data aggregation

Genes (91):
ACVR1, ACVRL1, AP2B1, APP, ARHGEF6, ARHGEF7, AXIN1, BAMBI, BIRC2, BIRC3, CBL, CCN2, CCNB1, CCNB2, CD44, CDC42, CDK1, CLU, CTNNB1, DAB2, DAXX, DYNLT4, EIF2A, EIF3I, ENG,
FBXO34, FKBP1A, FLI1, FSTL1, GOPC, HRAS, HSP90AA1, IQGAP1, KCNK18, LRG1, MAP3K7, MAP3K7CL, MED12, NRAS, NRP1, NRP2, OCLN, OSR1, OXSR1, PAK1, PDGFRA, PDPK1, PEG10, PIK3R1, PIK3R2,
PML, PPP1CA, PPP1R16B, RCVRN, RPS6KB1, RRAS, SCRIB, SCUBE3, SHC1, SMAD1, SMAD2, SMAD3, SMAD4, SMAD5, SMAD6, SMAD7, SMAD9, SMURF1, SMURF2, SNX6, SPTBN1, SRC, STRAP, TAB1, TAB2,
TERT, TGFB1, TGFB1I1, TGFB2, TGFB3, TGFBR1, TGFBR3, TGFBRAP1, TRAF4, TRAF6, TRAP1, TSC22D1, TSSK1B, UBC, XIAP, ZFYVE9
